Phenotype: meiotic progression during oogenesis variant
Species: Caenorhabditis elegans
Database: WormBase phenotype annotations
Description: Developing oocytes show defects in their initial entry or progression through the meiotic pathway (such as failure to exit diakinesis).
Identifier: WBPhenotype:0000313
Parent terms: is a oogenesis variant
Child terms with annotated genes: oocyte meiotic maturation variant (40); meiotic progression prophase variant (430)
Further genes annotated only to more specific terms: 449

Genes whose perturbation gives this phenotype (39):
- pkc-1 (Protein kinase C;Protein kinase C-like 1B): (allele) WBPaper00027739
- F10C2.10 (ncRNA): (allele) WBPaper00027739
- pas-5 (Proteasome subunit alpha type-5): (RNAi) WBPaper00038381
- lin-41 (Protein lin-41): (RNAi) WBPaper00038381
- rpn-6.1 (putative 26S proteasome regulatory subunit rpn-6.1): (RNAi) WBPaper00038381
- stam-1 (Signal transducing adapter molecule 1): (allele) WBPaper00027739
- hcp-2 (HoloCentric chromosome binding Protein): (RNAi) WBPaper00025100
- mat-3 (Cell division cycle protein 23 homolog): (allele) WBPaper00032281
- mpk-1 (Mitogen-activated protein kinase mpk-1): (RNAi) WBPaper00028947
- rpt-1 (26S proteasome regulatory subunit 7): (RNAi) WBPaper00038381
- cyb-3 (G2/mitotic-specific cyclin-B3): (RNAi) WBPaper00038381
- ran-2 (Ran GTPase-activating protein 2): (RNAi) WBPaper00038381
- pas-4 (Proteasome subunit alpha type-7): (RNAi) WBPaper00038381
- Y66D12A.16 (DUF1604 domain-containing protein;SMAP domain-containing protein;Spen family transcriptional repressor): (allele) WBPaper00037671
- tim-1 (Protein timeless homolog): (allele) WBPaper00005919
- rpt-3 (putative 26S proteasome regulatory subunit 6B): (RNAi) WBPaper00038381
- F10C2.3 (Sulfatase domain-containing protein): (allele) WBPaper00027739
- puf-5 (Pumilio domain-containing protein 5): (RNAi) WBPaper00029045
- hcp-1 (HoloCentric chromosome binding Protein): (RNAi) WBPaper00025100
- sos-1 (Son of sevenless homolog): (RNAi) WBPaper00004213
- Y32G9B.1 (DUF148 domain-containing protein;Ntox28 domain-containing protein;STI1 domain-containing protein): (RNAi) WBPaper00038381
- cls-2 (Protein CLASP-2;TOG domain-containing protein): (RNAi) WBPaper00025100
- ints-4 (Integrator complex subunit 4/Protein SIEL C-terminal Ig-like domain-containing protein): (RNAi) WBPaper00038381
- dab-1 (PID domain-containing protein): (allele) WBPaper00027739
- puf-6 (Pumilio domain-containing protein 6): (RNAi) WBPaper00029045
- puf-7 (Pumilio domain-containing protein 7): (RNAi) WBPaper00029045
- ima-3 (Importin subunit alpha-3): (RNAi) WBPaper00004711
- act-5 (Actin): (RNAi) WBPaper00038381
- such-1 (Suppressor of spindle checkpoint defect 1): (allele) WBPaper00037671
- mei-2 (Meiotic spindle formation protein 2): (allele) WB:WBVar00054497
- Y57E12AL.6 (uncharacterized protein): (RNAi) WBPaper00038381
- rpt-4 (putative 26S proteasome regulatory subunit 10B): (RNAi) WBPaper00038381
- W07E6.5 (G_PROTEIN_RECEP_F2_4 domain-containing protein): (RNAi) WBPaper00060738
- pbs-2 (Proteasome subunit beta): (RNAi) WBPaper00038381
- cul-5 (Cullin-5): (RNAi) WBPaper00028947
- glp-4 (Valine--tRNA ligase): (allele) WB:WBVar00000460
- drh-3 (Helicase ATP-binding domain-containing protein): (RNAi) WBPaper00031021
- nsun-1 (26S rRNA (cytosine-C(5))-methyltransferase nsun-1): (RNAi) WBPaper00060738
- gld-1 (Female germline-specific tumor suppressor gld-1): (allele) WBPaper00002113; (RNAi) WBPaper00038381
